# SCRT2 (scratch family transcriptional repressor 2)

Organism: Homo sapiens
Source: ChEA3 tissue library, upper GI
Content: genes co-expressed with the factor in samples of this tissue

Co-expressed genes (300):
CNOT7P2, MTCYBP4, SUCLA2P1, NPM1P18, RP11-571F15.2, RP11-356O24.1, RP1-152L7.8, FEZF1, TCN2, NTS, TRBC2, TXNL4B, ANP32BP3, RP4-673D20.6, RPL12P30, NIPAL4, ZNF8-ERVK3-1, MANBA, RPL12P37, EVC2, MDH1B, RP5-1022E24.6, USP12, GTSF1, OTUD3,
ZNF675, ZNF524, RP5-882O7.1, FAAH2, PLPPR3, ANXA7, FNDC4, DMRT1, PPIL6, FAHD2A, FERRY3, WNT7A, USH2A, GIPC2, NME9, RP4-539M6.19, CTB-134H23.3, C14orf119, MAT2B, PDGFC, TTC12, RBAK, RP11-134E15.2, PXMP2, TXNDC2,
ENOX2, F8A3, TMOD1, TRIM62, PEX16, PAH, SUZ12, RP4-665N4.4, SLC38A9, VAMP4, ADIPOR1, ANKRD18DP, ZNF496, PEX12, PTS, PHEX, AGGF1P8, KLHDC1, DOK1, LMOD2, MIB2, EDAR, AFG3L1P, STRADB, CTNNAL1,
ANKRD20A7P, ZNF709, PSTPIP1, DLGAP3, ZNF271P, COA6, CISD2, AGAP2, RUVBL1, RP4-706A16.3, SRCIN1, RNF10, GID8, LRRC77P, DFFB, BEND3, EXOSC4, PLEKHG1, SIGLEC14, MB21D2, DRAM2, KLF16, SMARCA4, GPX6, GLRX2,
PODNL1, PPM1A, CCDC74B, HRG, SLC25A26, XKR6, UBL3, HOXC11, HBG1, TFB1M, GRIN2B, COX6B1P4, EIF3EP2, RP4-775C13.1, PWWP2B, TXLNG, PPP1R3D, PATE2, CREG1, PHAX, CENPW, OPRM1, MNAT1, PAK1IP1, SEPHS1,
ITGBL1, RFX8, LRP1B, MTPN, BMS1P15, FAHD2CP, CYSLTR2, DCAF12L2, SLC5A12, RBMX2, ZMAT2, RARA, SLC35G5, PTMAP2, INPP5K, SELENBP1, MYL4, MCOLN2, GAS2L2, RPS6KC1, LRRC46, BCL2L12, CSMD3, GON7, PHOSPHO2,
RP11-927P21.5, SNCA, HBB, IRAK1BP1, CCDC60, EXO5, GTF2IP11, HMGN5, LUC7L, CLCN3, SPA17, DCAF12, COQ2, PROS1, POMGNT2, ELMOD1, ANXA13, GLIS3, IFT22, CUTC, MAD2L1BP, GUSBP1, ANKS4B, C12orf60, IRX3,
PLEKHA1, BPGM, CAMKMT, POLR3D, UNC119, MTFP1, NFKBID, KCNK6, CIMAP3, RNASEK-C17orf49, EIF2A, GPR132, TCEA1, RAB13, MPC2, RSRC1, RMI2, FEM1C, FAR2P1, TMEM185B, PPIL1, VEZT, TRIP12, OR7E162P, RPH3A,
GATAD2A, ERI3, THAP9, TCIM, CTSLP2, SEC11A, TGFBRAP1, AKAP6, FSD1L, ELK3, ASB18, CYP2B6, TMEM132A, CEP41, PRPF4, IGSF8, PRDX2, POU2F2, CMYA5, PPP3CA, E2F7, ISCU, COA3, ERCC2, CSNK1G2,
PCSK7, CFAP92, SAXO6, POLL, COA8, PIGN, RBMY2FP, IPMK, MRPS31P5, PPA2, NOL6, ZFP2, NECAB1, PRPF38B, NXT1, SRSF8, AIMP2, NLRP11, VTI1A, PRR15, RPF1, WDR46, LRRC40, NFIX, ZNF317,
SMIM1, KLHL32, DNAAF3, RBX1, TIMM17A, PTPN14, BNIP1, CRY1, STAT5A, PHOSPHO1, NPEPL1, TRUB2, DIABLO, IFT172, PCDHGB5, BET1L, SPOP, GNG7, HOPX, PCDHGA5, BEGAIN, C8orf34, PLEKHG4B, RBM12, CD180,
MXI1, NR2C2AP, CATSPERH, F8A1, AMT, ZNF581, SPRED2, RP11-128B16.5, MED18, PGS1, BLVRB, FAM86EP, MPPED2, ARID4B, TMEM182, MTUS2, RP11-188C12.2, PAX6, MSC, TENT5C, CCDC78, ETV6, CENPM, BNIP3L, GFRA2
